# regulation of mitotic sister chromatid segregation (GO:0033047)

Organism: Caenorhabditis elegans
Source: WormEnrichr library GO Biological Process AutoRIF
Set type: genes linked to the term through PubMed papers that mention both

Genes (12):
gsp-2, dpy-28, lab-1, mix-1, smc-4, htp-3, gsp-1, zen-4, sep-1, wapl-1, sgo-1, air-2
